mechanosensory chaeta
Drosophila melanogaster, Alliance of Genome Resources curated wild-type expression

Bristle that is innervated by a mechanosensory neuron that detects its movement due to wind, contact or other stimuli.

Identifier: FBbt:00005181
Synonyms: mechanosensory bristle
Parent terms: is a mechanosensory sensory organ; is a chaeta
Child terms with annotated genes: labellar taste bristle (66); chemosensory ventral triple row bristle (1); macrochaeta (25); microchaeta (28); leg mechanosensory bristle (8); adult thoracic mechanosensory chaeta (6); chemosensory ventral double row bristle (1)

Genes expressed here (6):
- ct (cut): (pupal stage P7, immunohistochemistry) PMID:17000765; (pupal stage P6, immunohistochemistry) PMID:17000765
- eys (eyes shut): (adult stage, immunohistochemistry) PMID:20543979
- nompA (no mechanoreceptor potential A): (adult stage, in situ reporter) PMID:20543979
- nompC (no mechanoreceptor potential C): (adult stage, immunohistochemistry) PMID:20543979
- sca (scabrous): (third instar larval stage, transcript expression) PMID:2125959
- sv (shaven): (pupal stage, immunohistochemistry) PMID:9284046

Further genes annotated to more specific terms (110):
- ac (achaete)
- bbg (big bang)
- cindr (CIN85 and CD2AP related)
- cpb (capping protein beta)
- cv-2 (crossveinless 2)
- Delta (delta)
- Desi (Desiccate)
- Dlip3 (Dorsal interacting protein 3)
- dpr1 (defective proboscis extension response 1)
- Dscam1 (Down syndrome cell adhesion molecule 1)
- dsx (doublesex)
- E(spl)mgamma-HLH (Enhancer of split mgamma, helix-loop-helix)
- Fmr1 (Fragile X messenger ribonucleoprotein 1)
- ft (fat)
- fuss (fussel)
- Galphas (G protein alpha subunit s)
- Gr22b (Gustatory receptor 22b)
- Gr22c (Gustatory receptor 22c)
- Gr22d (Gustatory receptor 22d)
- Gr22e (Gustatory receptor 22e)
- Gr22f (Gustatory receptor 22f)
- Gr28a (Gustatory receptor 28a)
- Gr28b (Gustatory receptor 28b)
- Gr2a (Gustatory receptor 2a)
- Gr32a (Gustatory receptor 32a)
- Gr33a (Gustatory receptor 33a)
- Gr36a (Gustatory receptor 36a)
- Gr36b (Gustatory receptor 36b)
- Gr36c (Gustatory receptor 36c)
- Gr39a (Gustatory receptor 39a)
- Gr39b (Gustatory receptor 39b)
- Gr47a (Gustatory receptor 47a)
- Gr57a (Gustatory receptor 57a)
- Gr58b (Gustatory receptor 58b)
- Gr59a (Gustatory receptor 59a)
- Gr59b (Gustatory receptor 59b)
- Gr59c (Gustatory receptor 59c)
- Gr59d (Gustatory receptor 59d)
- Gr5a (Gustatory receptor 5a)
- Gr61a (Gustatory receptor 61a)
- Gr64b (Gustatory receptor 64b)
- Gr64c (Gustatory receptor 64c)
- Gr64e (Gustatory receptor 64e)
- Gr64f (Gustatory receptor 64f)
- Gr66a (Gustatory receptor 66a)
- Gr68a (Gustatory receptor 68a)
- Gr89a (Gustatory receptor 89a)
- Gr8a (Gustatory receptor 8a)
- Gr92a (Gustatory receptor 92a)
- Gr93a (Gustatory receptor 93a)
- Gr93b (Gustatory receptor 93b)
- Gr98b (Gustatory receptor 98b)
- Gr98c (Gustatory receptor 98c)
- Gr98d (Gustatory receptor 98d)
- hook (hook)
- Ir11a (Ionotropic receptor 11a)
- Ir25a (Ionotropic receptor 25a)
- Ir47a (Ionotropic receptor 47a)
- Ir52a (Ionotropic receptor 52a)
- Ir52c (Ionotropic receptor 52c)
- Ir52d (Ionotropic receptor 52d)
- Ir56a (Ionotropic receptor 56a)
- Ir56b (Ionotropic receptor 56b)
- Ir56d (Ionotropic receptor 56d)
- Ir60c (Ionotropic receptor 60c)
- Ir60d (Ionotropic receptor 60d)
- Ir76b (Ionotropic receptor 76b)
- Ir7a (Ionotropic receptor 7a)
- Ir7c (Ionotropic receptor 7c)
- Ir94b (Ionotropic receptor 94b)
- Ir94e (Ionotropic receptor 94e)
- js (jiangshi)
- jvl (javelin-like)
- kek1 (kekkon 1)
- Mical (Molecule interacting with CasL)
- mir-263b (mir-263b stem loop)
- mir-bft (bereft)
- mirr (mirror)
- msi (musashi)
- Mvl (Malvolio)
- neur (neuralized)
- Obp19d (Odorant-binding protein 19d)
- Obp49a (Odorant-binding protein 49a)
- Obp56e (Odorant-binding protein 56e)
- Obp56g (Odorant-binding protein 56g)
- Obp57c (Odorant-binding protein 57c)
- Obp83cd (Odorant-binding protein 83cd)
- onecut (onecut)
- ppk11 (pickpocket 11)
- ppk28 (pickpocket 28)
- pros (prospero)
- sc (scute)
- sd (scalloped)
- SelR (Selenoprotein R)
- sens (senseless)
- shg (shotgun)
- sn (singed)
- Sox15 (Sox box protein 15)
- spi (spitz)
- spn-F (spn-F)
- ss (spineless)
- stan (starry night)
- Su(H) (Suppressor of Hairless)
- Torsin (torsin)
- Trl (Trithorax-like)
- TrpA1 (Transient receptor potential cation channel A1)
- trpl (transient receptor potential-like)
- tsr (twinstar)
- twf (twinfilin)
- y (yellow)
